vasoconstriction
Homo sapiens, Harmonizome dataset GO Biological Process Annotations 2025

A decrease in the diameter of blood vessels, especially arteries, usually causing an increase in blood pressure. (Gene Ontology, GO_0042310)

Link: http://amigo.geneontology.org/amigo/term/GO:0042310
Set type: biological process
Association: gene-biological process associations from curated gene annotations
Measurement: association by literature curation

Genes (10):
KEL EDN2 EDN1 CSRP1 SLC8A1 EDN3 EDNRA PIK3C2A EDNRB HTR2B
